GO term: transforming growth factor beta receptor activity
Species: Rattus norvegicus
Database: Gene Ontology annotations
Description: Combining with a transforming growth factor beta (TGFbeta) and transmitting the signal from one side of the membrane to the other to initiate a change in cell activity by catalysis of the reaction: ATP protein serine = ADP + protein serine phosphate, and ATP + protein threonine = ADP + protein threonine phosphate.
Identifier: GO:0005024
Synonyms: TGF-beta receptor activity; TGFbeta receptor activity; TGFbeta-activated receptor activity; TGFbetaR; transforming growth factor beta-activated receptor activity
Parent terms: is a transmembrane receptor protein serine/threonine kinase activity
Child terms with annotated genes: transforming growth factor beta receptor activity, type I (5); transforming growth factor beta receptor activity, type II (2); transforming growth factor beta receptor activity, type III (1)
Aspect: molecular function
Evidence codes: IBA biological aspect of ancestor; IEA electronic annotation; ISO sequence orthology; NAS non-traceable author statement; TAS traceable author statement

Genes annotated directly (7):
- Tgfbr3l (transforming growth factor beta receptor 3 like): enables, IBA
- Eng (endoglin): enables, NAS PMID:15539634
- Tgfbr2 (transforming growth factor, beta receptor 2): enables, IBA; IEA; ISO
- Tgfbr1 (transforming growth factor, beta receptor 1): contributes to, ISO | enables, IEA; ISO
- Amhr2 (anti-Mullerian hormone receptor type 2): enables, IBA
- Acvrl1 (activin A receptor like type 1): enables, ISO
- Tgfbr3 (transforming growth factor beta receptor 3): enables, TAS PMID:1657407; IBA; IEA; ISO

Further genes annotated to more specific terms (3):
Acvr1, Bmpr1a, Bmpr1b
